Organism: Mus musculus
Source: MSigDB 2026.2.Mm, Mammalian Phenotype Ontology

Members (345):
2510009E07Rik, 2610008E11Rik, 6430548M08Rik, Aadac, Aadacl4, Abca5, Abcc2, Acot3, Acvr2b, Adamts1, Adamts18, Adrb2, Afdn, Agl, Agpat2, Agt, Alms1, Alox5, Ambn, Amer1, Ank1, Ankrd26, Ap4e1, Apbb1ip, Aqp11,
Arhgef16, Arhgef17, Arl3, Asb7, Atp12a, Atp5f1b, Atp8b1, B9d1, Bcat2, Bckdk, Bcl2, Bex3, Bicc1, Bicdl2, Bmp4, Bscl2, Bsg, Btg1, C1ql2, C1qtnf1, Caap1, Cacna1g, Cacna2d2, Calcoco1, Caskin2,
Cav1, Ccn3, Cd151, Cdc42, Cdh11, Cdh3, Cdkn1a, Cdkn1b, Cep85l, Chd5, Chd7, Chfr, Chsy3, Cimap1d, Clcnkb, Cln8, Clstn3, Cnot7, Coa6, Col27a1, Col4a3, Col6a3, Crlf2, Cuta, Cx3cr1,
Cxcr2, Cxcr4, Cyp11b1, Cys1, Dguok, Dhx8, Dis3l, Dmp1, Dock11, Dzip1l, Ebf1, Ebf2, Ebna1bp2, Ecscr, Edc3, Efna5, Elmod1, Epha3, Ephb1, Erap1, Esrp1, Etv6, Evi2b, Ezh2, F10,
Fa2h, Fabp2, Fads1, Fads2, Fah, Faim2, Fam120c, Fam32a, Fbxo41, Fbxo5, Fdx2, Ffar3, Fgd5, Fgf13, Fkbp5, Fmo5, Fosb, Foxc1, Fryl, G6pc1, Gabarapl2, Gak, Gapvd1, Gcdh, Gcgr,
Gdf10, Gdf15, Gdnf, Gja8, Gnptab, Gpc3, Gpld1, Gpr155, Grm6, Grn, Gsr, Gstk1, Gstz1, Gulo, H1f0, H4c16, Hcls1, Hexd, Hgsnat, Hif1an, Hipk2, Hmbox1, Hmx2, Hp, Hps1,
Hsd11b2, Ica1, Ids, Ift88, Igf2r, Ighmbp2, Iglon5, Il1r1, Il21r, Invs, Ism1, Itch, Katnal1, Kcnh6, Khsrp, Klf3, Klhl6, Krt2, Krt34, Krtap17-1, Krtap9-5, Lactb, Lama5, Lancl2, Larp1,
Lcn2, Ldb3, Lep, Lepr, Lgi3, Lhcgr, Lig4, Lipe, Lmod3, Loricrin, Lrig3, Lrrk2, Lrrtm2, Luc7l, Lyst, Lztr1, Maf, Mapkbp1, Marchf3, Marveld2, Marveld3, Mbd6, Mgp, Mid1ip1, Mink1,
Mks1, Mpv17, Mpzl3, Msh3, Msto1, Myo1e, Myo1g, Naa10, Ncf1, Ndrg3, Nek8, Nme2, Nol3, Notch3, Notum, Npas2, Nphp3, Nphs1, Nrde2, Nt5e, Obp2b, Oca2, Or9g4, Osr1, Padi4,
Paqr5, Pde1a, Pdgfra, Pdk2, Pdzph1, Pgbd5, Pkd1, Pkd2, Pkhd1, Plcb1, Plg, Plppr5, Plxnb1, Plxnc1, Pnkp, Polr1b, Ppargc1a, Pramel1, Prep, Prkab1, Psma8, Psmb11, Pstpip1, Ptcd2, Rab32,
Rbbp4, Rbmx, Rdh1, Rgl1, Rhpn1, Rit1, Rnaset2b, Rnf121, Rnft1, Robo2, Rpe, Rpl12, Rrm2b, Rtl5, Rtn4rl2, Ryk, Sbf1, Scarb2, Sclt1, Scyl1, Sdccag8, Serpina5, Sfmbt2, Siglec1, Sik1,
Sinhcaf, Sirpd, Six1, Slc26a9, Slc30a4, Slc37a4, Slc3a1, Slc41a3, Slit2, Sox21, Spin4, Spink13, Spns3, Spred2, Sptan1, Sptb, Sptbn1, Spz1, Stag1, Stim1, Sugp1, Tagap1, Tbc1d7, Tcf21, Tcf25,
Tcirg1, Tent2, Tgfbr2, Tgfbr3, Thoc1, Timm13, Timp3, Tmem115, Tmem125, Tmem150b, Tmem263, Tnfrsf11b, Tns1, Tph2, Trak1, Trex1, Trim58, Trim9, Tulp3, Ubtf, Upk1a, Vamp4, Vamp5, Vps33a, Vrk3,
Vstm2a, Wdhd1, Wdr11, Whrn, Wnt2b, Wwtr1, Xrcc5, Xylt2, Ybx3, Zbed4, Zbed6, Zc3h8, Zfand6, Zfp236, Zfp281, Zfp354a, Zfp469, Zfp503, Zmpste24, Zzef1

Gene set: MP_ENLARGED_KIDNEY
larger than average size of the kidney
Exact source: MP:0003068
